# regulation of norepinephrine uptake

Organism: Homo sapiens
Source: Gene Ontology annotations
Aspect: biological process
Evidence codes: IGI genetic interaction; ISS sequence or structural similarity

Any process that modulates the frequency, rate or extent of the directed movement of the neurotransmitter norepinephrine into a cell.

Genes annotated directly (2):
- ACTB (actin beta): involved in, IGI with SNCA (part of regulation of transmembrane transporter activity) PMID:18331289; ISS (part of regulation of transmembrane transporter activity; occurs in neuron; occurs in frontal cortex) PMID:18331289; ISS (part of regulation of transmembrane transporter activity; occurs in neuron; occurs in locus ceruleus) PMID:18331289
- SNCA (synuclein alpha): involved in, IGI with ACTB (part of regulation of transmembrane transporter activity) PMID:18331289

Identifier: GO:0051621
Synonyms: regulation of levarterenol uptake; regulation of noradrenaline uptake; regulation of norepinephrine import
Parent terms: is a regulation of transport
Regulates: regulates norepinephrine uptake
Child terms with annotated genes: negative regulation of norepinephrine uptake (1); positive regulation of norepinephrine uptake (1)
